autosomal recessive congenital ichthyosis
Xenopus laevis, Alliance of Genome Resources disease annotations

An ichthyosis that is characterized by autosomal recessive inheritance and abnormal skin scaling over the whole body due to a defect in keratinization.

Identifier: DOID:0060655
Synonyms: alligator skin; ARCI; congenital ichthyosiform erythroderma; congenital ichthyosiform erythroderma, dry type; congenital ichthyosiform erythrodermas; congenital ichthyosiform erythroderma, wet type
Parent terms: is a autosomal recessive disease; is a physical disorder; is a ichthyosis; is a Genetic Skin Diseases
Child terms with annotated genes: Chanarin-Dorfman syndrome (2); autosomal recessive congenital ichthyosis 1 (6); autosomal recessive congenital ichthyosis 2 (2); autosomal recessive congenital ichthyosis 4A (2); autosomal recessive congenital ichthyosis 4B (2); autosomal recessive congenital ichthyosis 5 (1); autosomal recessive congenital ichthyosis 6 (2); autosomal recessive congenital ichthyosis 9 (2); autosomal recessive congenital ichthyosis 10 (2); autosomal recessive congenital ichthyosis 11 (2); autosomal recessive congenital ichthyosis 14 (2); CHILD syndrome (2)
Evidence codes: IEA electronic annotation

Associated genes (1):
- ercc2.L (excision repair cross-complementation group 2 L homeolog): implicated via orthology, IEA based on ERCC2 (Hsa)

Further genes annotated to more specific terms (21):
- cers3.L (ceramide synthase 3 L homeolog)
- tgm1.S (transglutaminase 1 S homeolog)
- pnpla1.L (patatin like phospholipase domain containing 1 L homeolog)
- abca12.L (ATP binding cassette subfamily A member 12 L homeolog)
- st14.L (suppression of tumorigenicity 14 L homeolog)
- nipal4.L (NIPA-like domain containing 4 L homeolog)
- cers3.S (ceramide synthase 3 S homeolog)
- nipal4.S (NIPA-like domain containing 4 S homeolog)
- nsdhl.L (NAD(P) dependent 3-beta-hydroxysteroid dehydrogenase NSDHL L homeolog)
- cyp4f22.S (cytochrome P450 family 4 subfamily F member 22 S homeolog)
- alox12b.L (arachidonate 12-lipoxygenase, 12R type L homeolog)
- st14.S (suppression of tumorigenicity 14 S homeolog)
- nsdhl.S (NAD(P) dependent 3-beta-hydroxysteroid dehydrogenase NSDHL S homeolog)
- abca12.S (ATP binding cassette subfamily A member 12 S homeolog)
- sult2b1.S (sulfotransferase family 2B member 1 S homeolog)
- tgm1.L (transglutaminase 1 L homeolog)
- alox12b.S (arachidonate 12-lipoxygenase, 12R type S homeolog)
- abhd5.L (abhydrolase domain containing 5 L homeolog)
- pnpla1.S (patatin like phospholipase domain containing 1 S homeolog)
- abhd5.S (abhydrolase domain containing 5 S homeolog)
- sult2b1.L (sulfotransferase family 2B member 1 L homeolog)
